Organism: Macaca mulatta
Source: Gene Ontology annotations
Aspect: molecular function
Evidence codes: IEA electronic annotation

Genes annotated directly (1):
- TSPO2 (translocator protein 2): enables, IEA

GO term: 5-aminolevulinic acid transmembrane transporter activity
Enables the transfer of 5-aminolevulinic acid from one side of a membrane to the other.
Identifier: GO:0140485
Parent terms: is a monocarboxylic acid transmembrane transporter activity; is a amino acid transmembrane transporter activity
